GO term: canonical glycolysis
Species: Candida dubliniensis CD36
Database: Gene Ontology annotations
Description: The glycolytic process that begins with the conversion of glucose to glucose-6-phosphate by glucokinase activity. Glycolytic processes are the chemical reactions and pathways resulting in the breakdown of a carbohydrate into pyruvate, with the concomitant production of a small amount of ATP.
Identifier: GO:0061621
Parent terms: is a glucose catabolic process; is a glycolytic process through glucose-6-phosphate
Aspect: biological process
Evidence codes: IEA electronic annotation

Genes annotated directly (2):
- CDC19 (pyruvate kinase): acts upstream of or within, IEA
- TPI1 (triose-phosphate isomerase): acts upstream of or within, IEA
